# RAB6B

Organism: Homo sapiens
Source: Harmonizome dataset Pathway Commons Protein-Protein Interactions
Set type: interacting protein
Association: protein-protein associations from low-throughput or high-throughput protein-protein interaction data
Measurement: association by data aggregation

RAB6B, member RAS oncogene family.  (NCBI Entrez Gene Database, 51560)

Genes (15):
APBA1, SMAD1, RPA1, RABGAP1, GRB2, KIF20A, UBC, BMPR1B, APP, RPA2, NRF1, ACVR1, RPA3, TGFBR1, ERC1

Link: http://www.ncbi.nlm.nih.gov/gene/51560
